positive regulation of protein geranylgeranylation (GO:2000541)
Mus musculus, miEAA, GO Annotations indirect mature

microRNAs (9):
- mmu-miR-669c-3p
- mmu-miR-6365
- mmu-miR-340-5p
- mmu-miR-466q
- mmu-miR-467f
- mmu-miR-7073-3p
- mmu-miR-466f-3p
- mmu-miR-544-5p
- mmu-miR-34b-5p
